Organism: Homo sapiens
Source: Enrichr library Rare Diseases GeneRIF Gene Lists
Set type: genes associated with a disease
Resource: https://www.ncbi.nlm.nih.gov/gene/about-generif

Genes (86):
- LGALS1 (galectin 1)
- GATA2 (GATA binding protein 2)
- CEBPA (CCAAT enhancer binding protein alpha)
- NRP2 (neuropilin 2)
- VEGFC (vascular endothelial growth factor C)
- SLC24A5 (solute carrier family 24 member 5)
- KDR (kinase insert domain receptor)
- YWHAZ (tyrosine 3-monooxygenase/tryptophan 5-monooxygenase activation protein zeta)
- ANGPT4 (angiopoietin 4)
- CCL21 (C-C motif chemokine ligand 21)
- RIT1 (Ras like without CAAX 1)
- FAT4 (FAT atypical cadherin 4)
- PTPN14 (protein tyrosine phosphatase non-receptor type 14)
- GJC2 (gap junction protein gamma 2)
- MYC (MYC proto-oncogene, bHLH transcription factor)
- CCR9 (C-C motif chemokine receptor 9)
- MET (MET proto-oncogene, receptor tyrosine kinase)
- NEGR1 (neuronal growth regulator 1)
- FOXI1 (forkhead box I1)
- FLT4 (fms related receptor tyrosine kinase 4)
- TLR9 (toll like receptor 9)
- RORC (RAR related orphan receptor C)
- LYVE1 (lymphatic vessel endothelial hyaluronan receptor 1)
- CEACAM1 (CEA cell adhesion molecule 1)
- FOXJ2 (forkhead box J2)
- VCAM1 (vascular cell adhesion molecule 1)
- TLR4 (toll like receptor 4)
- VEGFD (vascular endothelial growth factor D)
- LCP2 (lymphocyte cytosolic protein 2)
- PPARG (peroxisome proliferator activated receptor gamma)
- COL18A1 (collagen type XVIII alpha 1 chain)
- TLR1 (toll like receptor 1)
- HIF1A (hypoxia inducible factor 1 subunit alpha)
- PIEZO1 (piezo type mechanosensitive ion channel component 1 (Er blood group))
- HLA-DQA1 (major histocompatibility complex, class II, DQ alpha 1)
- ITGA9 (integrin subunit alpha 9)
- VEGFA (vascular endothelial growth factor A)
- INPPL1 (inositol polyphosphate phosphatase like 1)
- SOX18 (SRY-box transcription factor 18)
- ADAMTS3 (ADAM metallopeptidase with thrombospondin type 1 motif 3)
- IL13 (interleukin 13)
- HGF (hepatocyte growth factor)
- CDC42 (cell division cycle 42)
- SOX17 (SRY-box transcription factor 17)
- IKBKG (inhibitor of nuclear factor kappa B kinase regulatory subunit gamma)
- SYK (spleen associated tyrosine kinase)
- SHOX (SHOX homeobox)
- CCBE1 (collagen and calcium binding EGF domains 1)
- TEC (tec protein tyrosine kinase)
- CHIT1 (chitinase 1)
- FOXO3 (forkhead box O3)
- ADIPOQ (adiponectin, C1Q and collagen domain containing)
- LEP (leptin)
- RASA1 (RAS p21 protein activator 1)
- FABP4 (fatty acid binding protein 4)
- VEGFB (vascular endothelial growth factor B)
- EDN1 (endothelin 1)
- MAP3K7 (mitogen-activated protein kinase kinase kinase 7)
- MMP2 (matrix metallopeptidase 2)
- LAMA5 (laminin subunit alpha 5)
- LTBP1 (latent transforming growth factor beta binding protein 1)
- CDK5 (cyclin dependent kinase 5)
- ANGPT2 (angiopoietin 2)
- FOXF1 (forkhead box F1)
- CRP (C-reactive protein)
- EMILIN1 (elastin microfibril interfacer 1)
- KIF11 (kinesin family member 11)
- LRRK2 (leucine rich repeat kinase 2)
- CBL (Cbl proto-oncogene)
- ADM (adrenomedullin)
- TLR2 (toll like receptor 2)
- CMKLR1 (chemerin chemokine-like receptor 1)
- FOXL1 (forkhead box L1)
- CDKAL1 (CDKAL1 threonylcarbamoyladenosine tRNA methylthiotransferase)
- PPARA (peroxisome proliferator activated receptor alpha)
- PTPN11 (protein tyrosine phosphatase non-receptor type 11)
- PROX1 (prospero homeobox 1)
- FOXC1 (forkhead box C1)
- FOXC2 (forkhead box C2)
- MBL2 (mannose binding lectin 2)
- IL6 (interleukin 6)
- MIR17HG (miR-17-92a-1 cluster host gene)
- THBS1 (thrombospondin 1)
- PDPN (podoplanin)
- CTLA4 (cytotoxic T-lymphocyte associated protein 4)
- TNFRSF1B (TNF receptor superfamily member 1B)

Gene list: Milroy disease
